NVP-TAE684
Homo sapiens, Probes & Drugs

Targets (301):
- PHKG1 (phosphorylase kinase catalytic subunit gamma 1): biochemical pActivity 7.77
- EPHB2: biochemical pActivity 5.82
- GRK4: biochemical pActivity 5.46
- AAK1 (AP2 associated kinase 1): biochemical pActivity 6.33
- STK38 (serine/threonine kinase 38): biochemical pActivity 6.36
- SRPK3: biochemical pActivity 5.54
- CDK16: biochemical pActivity 6.25
- CAMK1D: biochemical pActivity 6.52
- NEK4: biochemical pActivity 6.2
- CDK2: biochemical pActivity 6.09
- GRK5: biochemical pActivity 6.5
- BTK: biochemical pActivity 7.47
- PAK3: biochemical pActivity 7.54
- DCLK1 (doublecortin like kinase 1): biochemical pActivity 7.4
- MAPK10: biochemical pActivity 7.17
- ULK1: biochemical pActivity 9.08
- TYRO3: biochemical pActivity 5.14
- DDR1: biochemical pActivity 6.85
- DMPK: biochemical pActivity 5.68
- FLT1: biochemical pActivity 6.26; cellular pActivity 6.06
- PKNB: biochemical pActivity 5.92
- NEK2 (NIMA related kinase 2): biochemical pActivity 5.92
- OXSR1: biochemical pActivity 7.32
- TTK: biochemical pActivity 7.3
- FGFR1: biochemical pActivity 7.6; cellular pActivity 5.92
- CHEK1: biochemical pActivity 7.18
- STK17A: biochemical pActivity 5.52
- EPHA7: biochemical pActivity 6.7
- MAP2K5: biochemical pActivity 6.7
- RIPK2: biochemical pActivity 5.02
- LRRK2: biochemical pActivity 8.16; cellular pActivity 7.88
- ANKK1: biochemical pActivity 5.03
- EPHA6: biochemical pActivity 6.92
- TAOK2: biochemical pActivity 6.13
- NTRK2: biochemical pActivity 6.89; cellular pActivity 5.7
- PKN1: biochemical pActivity 6.47
- STK32C: biochemical pActivity 7.26
- MKNK2: biochemical pActivity 6.68
- ZAP70: biochemical pActivity 5.8; cellular pActivity 5.8
- LCK: biochemical pActivity 7.1
- TGFBR1: biochemical pActivity 6.72
- MAP3K11: biochemical pActivity 6.38
- ACVR2A: biochemical pActivity 5.66
- CLK4: biochemical pActivity 7.33
- ACVR1B: biochemical pActivity 7.01
- MYO3A: biochemical pActivity 7.17
- LATS2: biochemical pActivity 5.7
- MAP3K10: biochemical pActivity 5.96
- STK24: biochemical pActivity 5.54
- MAP3K7 (mitogen-activated protein kinase kinase kinase 7): biochemical pActivity 6.8
- STK17B: biochemical pActivity 5.15
- MAPK15: biochemical pActivity 6.68
- HUNK (hormonally up-regulated Neu-associated kinase): biochemical pActivity 6.46
- HIPK3: biochemical pActivity 5.16
- CAMK2A: biochemical pActivity 6.1
- CDK15: biochemical pActivity 5.68
- STK16: biochemical pActivity 6.1
- JAK1: biochemical pActivity 6.46
- ERBB2: biochemical pActivity 6.84
- RPS6KB1: biochemical pActivity 5.78
- PAK6: biochemical pActivity 5.46
- STK36: biochemical pActivity 5.85
- BRSK1: biochemical pActivity 6.9
- PTK2B: biochemical pActivity 8.96
- MAP4K3: biochemical pActivity 7.19
- AURKB: biochemical pActivity 6.81
- STK38L: biochemical pActivity 6.24
- PIP4K2C: biochemical pActivity 5.64
- INSR: biochemical pActivity 7.0; cellular pActivity 6.94
- DAPK3: biochemical pActivity 6.03
- NIM1K: biochemical pActivity 5.58
- PRP4K: biochemical pActivity 5.12
- MAP2K3: biochemical pActivity 6.77
- TAOK3: biochemical pActivity 7.36
- AURKA: biochemical pActivity 7.63
- LIMK2: biochemical pActivity 5.96
- PLK3: biochemical pActivity 6.09
- BMP2K: biochemical pActivity 5.72
- GRK7 (G protein-coupled receptor kinase 7): biochemical pActivity 6.44
- CDK17: biochemical pActivity 6.09
- IRAK1: biochemical pActivity 7.22
- SRPK1 (SRSF protein kinase 1): biochemical pActivity 5.66
- FES: biochemical pActivity 7.28
- CAMKK1: biochemical pActivity 7.3
- EPHA4: biochemical pActivity 6.04
- MAP4K1: biochemical pActivity 6.85
- IGF1R: biochemical pActivity 9.02; cellular pActivity 7.57
- PRKG1: biochemical pActivity 6.08
- STK25 (serine/threonine kinase 25): biochemical pActivity 5.11
- FYN (FYN proto-oncogene, Src family tyrosine kinase): biochemical pActivity 6.07
- EPHA3: biochemical pActivity 5.4
- EPHB4: biochemical pActivity 6.12; cellular pActivity 5.89
- MINK1 (misshapen like kinase 1): biochemical pActivity 6.24
- PRKCD: biochemical pActivity 5.98
- MATK: biochemical pActivity 5.55
- PLK4: biochemical pActivity 8.76
- TGFBR2 (transforming growth factor beta receptor 2): biochemical pActivity 6.6
- MAP3K15: biochemical pActivity 6.1
- HCK: biochemical pActivity 6.39
- SRC: biochemical pActivity 7.07; cellular pActivity 5.94
- MARK4: biochemical pActivity 7.92
- ACVR2B: biochemical pActivity 5.37
- CLK1 (CDC like kinase 1): biochemical pActivity 7.92
- TBK1: biochemical pActivity 6.26
- ERBB4 (erb-b2 receptor tyrosine kinase 4): biochemical pActivity 7.12
- LIMK1: biochemical pActivity 6.28
- PRKAA1: biochemical pActivity 7.78
- SLK: biochemical pActivity 7.99
- CASK: biochemical pActivity 6.04
- CSF1R: biochemical pActivity 7.3
- PRKG2 (protein kinase cGMP-dependent 2): biochemical pActivity 6.62
- MAP3K9: biochemical pActivity 6.39
- EPHA1: biochemical pActivity 7.41
- MAPK9: biochemical pActivity 6.48
- LYN: biochemical pActivity 6.82; cellular pActivity 5.88
- COQ8A (coenzyme Q8A): biochemical pActivity 5.77
- YES1: biochemical pActivity 7.64
- CDK1: biochemical pActivity 6.5
- PDPK1: biochemical pActivity 6.6
- FLT3: biochemical pActivity 7.64; cellular pActivity 6.26
- EPHB1: biochemical pActivity 6.47
- CSNK2A2: biochemical pActivity 5.02
- TNIK: biochemical pActivity 5.92
- MYLK: biochemical pActivity 6.66
- DDR2: biochemical pActivity 5.39
- MAP3K13: biochemical pActivity 7.24
- BMX: biochemical pActivity 5.96; cellular pActivity 5.8
- CAMK4: biochemical pActivity 7.52
- CILK1: biochemical pActivity 5.4
- IKBKE: biochemical pActivity 5.98
- MYO3B: biochemical pActivity 7.09
- ULK2: biochemical pActivity 8.74
- ABL1: biochemical pActivity 7.08; cellular pActivity 5.98
- FRK: biochemical pActivity 8.09
- CAMK1G: biochemical pActivity 5.52
- NUAK1: biochemical pActivity 7.89
- EPHA2: biochemical pActivity 6.05
- CDC42BPB: biochemical pActivity 5.32
- IRAK3: biochemical pActivity 6.8
- SIK2: biochemical pActivity 7.77
- SBK1: biochemical pActivity 7.68
- PTK6: biochemical pActivity 7.67
- MAP2K1 (mitogen-activated protein kinase kinase 1): biochemical pActivity 6.18
- BMPR1B: biochemical pActivity 9.07
- ROCK2: biochemical pActivity 6.84
- CDC42BPA: biochemical pActivity 5.4
- PI4KB: biochemical pActivity 6.11
- MAP3K19: biochemical pActivity 5.55
- MAPK3: biochemical pActivity 6.37
- COQ8B: biochemical pActivity 7.04
- PRKX: biochemical pActivity 5.24
- CSK: biochemical pActivity 5.75
- MAP3K3: biochemical pActivity 6.5
- AURKC: biochemical pActivity 7.48
- NTRK1: biochemical pActivity 6.34
- ALK: inhibitor; biochemical pActivity 8.96; cellular pActivity 6.53
- RPS6KA1: biochemical pActivity 6.5
- ERN1: biochemical pActivity 6.75
- SIK1: biochemical pActivity 7.82
- FGR: biochemical pActivity 6.92
- CAMK2B: biochemical pActivity 5.91
- PAK5: biochemical pActivity 6.41
- CDC42BPG: biochemical pActivity 5.02
- FGFR2: biochemical pActivity 6.6
- PAK1: biochemical pActivity 5.8
- PRKD1: biochemical pActivity 7.1
- DAPK1: biochemical pActivity 5.75
- KDR: biochemical pActivity 6.46; cellular pActivity 5.67
- PHKG2: biochemical pActivity 7.99
- NEK9: biochemical pActivity 6.1
- CLK2: biochemical pActivity 7.34
- ABL2 (ABL proto-oncogene 2, non-receptor tyrosine kinase): biochemical pActivity 6.42
- HIPK1 (homeodomain interacting protein kinase 1): biochemical pActivity 5.36
- PRKCQ: biochemical pActivity 5.96
- PRKACA: biochemical pActivity 6.0
- STK10 (serine/threonine kinase 10): biochemical pActivity 7.09
- ROS1: biochemical pActivity 9.31; cellular pActivity 8.7
- PLK2: biochemical pActivity 5.92
- BLK: biochemical pActivity 7.04
- MAP2K2: biochemical pActivity 6.25
- CDK7: biochemical pActivity 6.91
- MARK3: biochemical pActivity 7.86
- ITK: biochemical pActivity 7.88
- MAPK8: biochemical pActivity 6.75
- MAP3K6: biochemical pActivity 5.75
- WEE1: biochemical pActivity 5.52
- TAOK1 (TAO kinase 1): biochemical pActivity 7.2
- BMPR2: biochemical pActivity 5.41
- PRKACB: biochemical pActivity 5.39
- PDGFRB: biochemical pActivity 6.66; cellular pActivity 5.49
- EML4: cellular pActivity 7.58
- CLK3: biochemical pActivity 6.68
- TSSK1B: biochemical pActivity 7.55
- STK26: biochemical pActivity 6.29
- HIPK2: biochemical pActivity 5.36
- MARK2: biochemical pActivity 7.36
- SBK3: biochemical pActivity 7.27
- CDK5: biochemical pActivity 6.45
- PKN2: biochemical pActivity 6.58
- MAPK12: biochemical pActivity 5.03
- TNK1: biochemical pActivity 8.74
- MARK1: biochemical pActivity 7.51
- FGFR4: biochemical pActivity 6.96; cellular pActivity 7.7
- ACVRL1: biochemical pActivity 7.24
- AXL: biochemical pActivity 7.92
- CHEK2: biochemical pActivity 8.02
- MAPK1: biochemical pActivity 6.61
- STK39: biochemical pActivity 6.82
- EIF2AK4: biochemical pActivity 5.96
- EPHA5: biochemical pActivity 5.43
- MAP3K12 (mitogen-activated protein kinase kinase kinase 12): biochemical pActivity 7.38
- INSRR: biochemical pActivity 8.21
- TEK: biochemical pActivity 5.93; cellular pActivity 5.93
- MAP3K2: biochemical pActivity 6.96
- MST1R: biochemical pActivity 6.56; cellular pActivity 5.79
- KIT: biochemical pActivity 6.92
- SRMS (src-related kinase lacking C-terminal regulatory tyrosine and N-terminal myristylation sites): biochemical pActivity 6.65
- CDPK1: biochemical pActivity 6.15
- STK32A: biochemical pActivity 7.89
- CAMKK2: biochemical pActivity 7.96
- TNNI3K: biochemical pActivity 5.7
- MUSK: biochemical pActivity 6.58
- RPS6KA4: biochemical pActivity 5.6
- CSNK1A1L: biochemical pActivity 5.28
- CAMK1: biochemical pActivity 5.96
- TYK2: biochemical pActivity 6.7; cellular pActivity 5.64
- ULK3: biochemical pActivity 7.96
- GRK1: biochemical pActivity 6.39
- DCLK2: biochemical pActivity 7.8
- MAST1 (microtubule associated serine/threonine kinase 1): biochemical pActivity 5.48
- MAP2K4: biochemical pActivity 6.82
- DAPK2: biochemical pActivity 6.06
- EPHB6: biochemical pActivity 6.46
- FER: biochemical pActivity 8.85
- IRAK4: biochemical pActivity 7.26
- MET: biochemical pActivity 6.76; cellular pActivity 5.78
- JAK3: biochemical pActivity 7.24
- STK35 (serine/threonine kinase 35): biochemical pActivity 6.58
- TSSK2: biochemical pActivity 8.0
- MAP4K2: biochemical pActivity 6.56
- STK3: biochemical pActivity 6.7
- NUAK2: biochemical pActivity 8.92
- TXK: biochemical pActivity 6.32
- STK33: biochemical pActivity 8.49
- BRSK2: biochemical pActivity 6.72
- PRKD2: biochemical pActivity 7.05
- ROCK1: biochemical pActivity 7.32
- TNK2: biochemical pActivity 8.9
- NEK3 (NIMA related kinase 3): biochemical pActivity 5.06
- MAP3K1: biochemical pActivity 5.37
- KARS1: biochemical pActivity 6.18; cellular pActivity 5.83
- SIK3: biochemical pActivity 5.89
- BMPR1A: biochemical pActivity 6.77
- MAP3K4: biochemical pActivity 5.7
- STK32B: biochemical pActivity 7.62
- RIPK4: biochemical pActivity 5.5
- JAK2: biochemical pActivity 7.3; cellular pActivity 5.82
- LTK: biochemical pActivity 9.02
- DCLK3: biochemical pActivity 7.85
- PDGFRA: biochemical pActivity 6.29
- LATS1: biochemical pActivity 5.8
- EPHB3: biochemical pActivity 5.72
- DSTYK: biochemical pActivity 7.24
- SNRK: biochemical pActivity 6.52
- DYRK1B: biochemical pActivity 5.57
- HIPK4: biochemical pActivity 6.46
- PIP5K1A: biochemical pActivity 5.01
- SYK: biochemical pActivity 6.49
- TIE1: biochemical pActivity 7.82
- TEC: biochemical pActivity 6.75
- FGFR3: biochemical pActivity 7.04
- MELK: biochemical pActivity 6.9
- RPS6KA3: biochemical pActivity 7.88
- PAK4: biochemical pActivity 6.05
- RPS6KA2: biochemical pActivity 7.14
- MAP4K5 (mitogen-activated protein kinase kinase kinase kinase 5): biochemical pActivity 6.91
- MAP4K4: biochemical pActivity 6.26
- PRKD3: biochemical pActivity 7.28
- PRKAA2: biochemical pActivity 7.31
- GAK: biochemical pActivity 8.28
- RIOK3: biochemical pActivity 5.46
- MAPK7: biochemical pActivity 7.32
- CAMK2G: biochemical pActivity 7.01
- RET: biochemical pActivity 6.88; cellular pActivity 5.86
- EGFR: biochemical pActivity 7.09; cellular pActivity 6.38
- NEK7 (NIMA related kinase 7): biochemical pActivity 5.64
- FLT4: biochemical pActivity 7.44
- DLK1: biochemical pActivity 7.38
- MAP2K6: biochemical pActivity 5.7
- PTK2: biochemical pActivity 8.96
- ACVR1: biochemical pActivity 7.77
- CAMK2D: biochemical pActivity 7.32
- PRKCE: biochemical pActivity 5.7
- CDK4: biochemical pActivity 6.12
- NEK6: biochemical pActivity 5.89
- DYRK1A: biochemical pActivity 5.54
- RPS6KA6: biochemical pActivity 7.18
- PAK2: biochemical pActivity 5.24
- PLK1: biochemical pActivity 7.2
- MERTK: biochemical pActivity 7.72
- STK4: biochemical pActivity 6.48
